Organism: Homo sapiens
Source: Enrichr library DisGeNET
Set type: genes associated with a disease
Resource: https://www.disgenet.org

Genes (16):
- APC (APC regulator of Wnt signaling pathway)
- CDKN2A (cyclin dependent kinase inhibitor 2A)
- DCC (DCC netrin 1 receptor)
- EGFR (epidermal growth factor receptor)
- ELF3 (E74 like ETS transcription factor 3)
- FLT1 (fms related receptor tyrosine kinase 1)
- GSTM1 (glutathione S-transferase mu 1)
- GSTM2 (glutathione S-transferase mu 2)
- IFNB1 (interferon beta 1)
- MCM7 (minichromosome maintenance complex component 7)
- MIR15B (microRNA 15b)
- MTOR (mechanistic target of rapamycin kinase)
- SMAD4 (SMAD family member 4)
- SPRR2A (small proline rich protein 2A)
- TFPI (tissue factor pathway inhibitor)
- TP53 (tumor protein p53)

Set: Anal carcinoma
